Organism: Homo sapiens
Source: ChEA3, Enrichr query co-occurrence library
Content: the 300 genes that most often appear with the factor in gene lists submitted for enrichment analysis

Co-occurring genes (296):
CADPS2, PTP4A3, EGR1, FMO4, SERPINB8, FZD9, CHEK2, CXCL10, HOOK1, NCOA3, LGALS12, ARHGAP42, AURKB, DLEC1, RGS18, CDH19, PCDHB16, SGK3, COLEC11, TTN, ABCA1, OXTR, SPATA17, HOOK2, CXXC1,
KCNMB3, PLPPR3, VSIG2, CELSR1, SLC40A1, FBF1, HYDIN, SLC7A11, PDGFRA, XK, ENKUR, LRIG1, PPARGC1A, FOS, DACH1, TINAGL1, TMOD1, FRY, HHAT, DNAH6, SLCO5A1, CYP21A2, SLCO4C1, BMPR1B, S1PR1,
LRRIQ1, KCNMA1, CFAP47, PROX1, CNTN1, SYNE1, ESRRG, HECA, ADH7, IFI44, NOL6, PXDN, PLK2, NCALD, IQGAP2, CHD6, DHX8, NT5E, ANKFN1, SOAT2, CD36, IPCEF1, GATD3, LRAT, TXNIP,
NAV2, RSAD2, LGALSL, IFIT3, CACNB4, GDF15, DDR2, ANK3, ENPP2, SGMS2, SLC4A4, CPAMD8, ARHGAP20, POPDC1, ADAM28, FYB1, FEM1C, AQP4, PDPK1, CACNA1A, TMEM255A, TXLNB, TTC23L, NPPC, SOX6,
FGFR1, TIMP3, KCNJ2, SCIN, ADGRV1, SLC38A4, ATP13A4, SULT1C4, TENT5C, KLHDC7A, DDO, ALDH1A1, IL33, KCNN3, DUSP29, NEXN, TLR4, LRP2BP, TNFAIP3, FADS1, GPNMB, GASK1B, MELTF, IQUB, DPP4,
LPAR1, ADAM22, DNAI7, PCDHGA5, LPL, DPYSL2, AK7, SPEF2, HMGCS2, NLRP6, SEL1L3, ANK1, KLHL31, ZMAT1, CTNNA3, RSPH4A, TMEM100, PDE4D, MYOM1, LIFR, EFNA2, PLCL1, TNFSF10, ANK2, ACACB,
STK33, TRPM2, HDAC9, TNFRSF19, ROBO1, ENTREP1, B3GALT2, CPA4, RRAGD, PROM1, CD38, DMTF1, PDK4, BHLHE40, SLC16A10, EGR2, MYBPC1, MEF2C, ATP8A2, EFCAB6, DNAAF11, RGS5, P2RY1, INPP4B, HPGD,
RYR3, VEPH1, DPYD, PDE4B, TRAF3, NR4A3, FANK1, TEX9, MYLK4, RETREG1, BTF3P11, ABCD2, IER3, FN1, IL1B, RBM47, SAMD9L, CAPG, SORL1, ULK4, STON2, ITGB8, OSER1, MCTP1, IGSF11,
DUSP12, DTNA, CD274, GABBR2, GEM, EMP1, HOOK3, PLS1, DMD, COBL, SIDT1, ABCB1, QPCT, ANKRD1, CHAC1, TGM2, PRKCSH, CTSK, TNC, PADI2, LIMCH1, PTPRU, ITPR2, NUP62CL, MYB,
SLC1A4, KIF27, FST, CHODL, ATF3, NR4A2, MRTFA, SLC44A5, DMRTA1, FBXL13, EPAS1, COL1A1, SOX11, EDNRB, LSAMP, FGD4, ST6GAL1, SUGCT, EFHC1, MPZ, TLR5, BBOX1, TLR2, LOXL2, CHD7,
PRKAA2, FRAS1, CNTNAP2, TENM1, FOXA1, NEK10, TIAM1, LCOR, DRC11, NR5A1, CYTIP, TRIM2, DNAI4, LEPR, HFM1, RASGEF1B, RYR1, WDR17, PRDM1, PLEKHH1, THBS4, RFX3, CTDSP2, SLC47A1, FLACC1,
DST, FAT4, TSPAN2, S100G, ALPK3, MT2A, NQO1, ZDHHC15, SLC16A7, SNTB1, GLIS3, CFAP91, PTPRC, PTGS2, PRNP, MLF1, TMEM154, STEAP2, TLR1, PPP1R9A, DYNC2H1

Transcription factor: TIGD4 (tigger transposable element derived 4)
